Transcription factor: USV1 (Usv1p)
Organism: Saccharomyces cerevisiae
Source: TFLink, small- and large-scale evidence

Targets (118):
GAA1, FLO11, FBP1, SFA1, GAS3, MRP4, PHM6, OSH3, BUD9, ALT1, MSC6, THI11, BRR2, NFI1, APC2, AIM45, VHT1, RXT2, PCL5, ACS1, GAB1, KAR2, RPS28A, TCD1, SPL2,
YPR1, RPL22B, ARO9, ERT1, YPS1, MSN2, HSC82, FRE5, UBP8, SLC1, CHC1, YPT10, LPP1, ALO1, PYK2, SDO1, DYN2, APE4, POX1, OLI1, RPS23B, PEX7, SMB1, URN1, SKP1,
SPP382, ATP2, PDR10, ADY2, RPS28B, PHO2, RPL23B, PDS1, USV1, RPL6B, MNE1, CPS1, ENA1, CDC6, MYO4, WHI2, SOR1, IDH1, PTI1, TMA7, TFC3, PML39, CSH1, MSA1, HSP82,
CIT2, EFR3, AMN1, TAN1, RPS23A, ERO1, STV1, PCL8, TRS130, SBH1, EMP70, RPL17B, EAP1, VNX1, MRPL23, LST4, MMM1, TOP3, CYC7, UBP7, KKQ8, NAB3, SWI1, PTM1, MIC60,
GCR1, POP5, ADH7, IFA38, SVL3, RFC2, HEF3, YAP3, YEL1, CNM67, HOS4, PCS60, MCH4, MCK1, INP2, GAL10, DUG1, TIM50
